Organism: Caenorhabditis elegans
Source: WormEnrichr library GO Biological Process AutoRIF
Set type: genes linked to the term through PubMed papers that mention both

Genes (13):
elo-1, fat-6, pept-1, elo-6, nhr-49, fat-7, elo-5, tcer-1, elo-2, fat-2, daf-16, sbp-1, nhx-2

Set: fatty acid elongation, saturated fatty acid (GO:0019367)
